GO term: GMP metabolic process
Species: Saccharomyces cerevisiae S288C
Database: Gene Ontology annotations
Description: The chemical reactions and pathways involving GMP, guanosine monophosphate.
Identifier: GO:0046037
Synonyms: GMP metabolism
Parent terms: is a purine ribonucleotide metabolic process; is a purine ribonucleoside monophosphate metabolic process
Child terms with annotated genes: GMP biosynthetic process (13)
Aspect: biological process
Evidence codes: IEA electronic annotation

Genes annotated directly (2):
- GUA1 (GMP synthase (glutamine-hydrolyzing)): involved in, IEA
- GUK1 (guanylate kinase): involved in, IEA

Further genes annotated to more specific terms (11):
- SNZ2 (pyridoxine biosynthesis protein SNZ2)
- IMD2 (IMP dehydrogenase IMD2)
- XPT1 (xanthine phosphoribosyltransferase)
- RNR4 (ribonucleotide-diphosphate reductase subunit RNR4)
- HPT1 (hypoxanthine phosphoribosyltransferase)
- IMD4 (IMP dehydrogenase IMD4)
- IMD3 (IMP dehydrogenase IMD3)
- RNR3 (ribonucleotide-diphosphate reductase subunit RNR3)
- RNR2 (ribonucleotide-diphosphate reductase subunit RNR2)
- YNK1 (nucleoside diphosphate kinase)
- RNR1 (ribonucleotide-diphosphate reductase subunit RNR1)
